Organism: Schizosaccharomyces pombe
Source: Gene Ontology annotations
Aspect: molecular function
Evidence codes: EXP inferred from experiment; IBA biological aspect of ancestor; IEA electronic annotation

Genes annotated directly (1):
- arg11: enables, EXP PMID:1313366; IEA; IBA

GO term: acetylglutamate kinase activity
Catalysis of the reaction: ATP + N-acetyl-L-glutamate = ADP + N-acetyl-L-glutamate-5-phosphate.
Identifier: GO:0003991
Parent terms: is a kinase activity; is a phosphotransferase activity, carboxyl group as acceptor
